Organism: Homo sapiens
Source: TFLink, small- and large-scale evidence (part 2 of 4)

Targets, continued:
EFNA3, EFNA4, EFNA5, EFNB1, EFNB2, EFNB3, EFR3A, EFR3B, EFS, EFTUD2, EGF, EGFLAM, EGFR, EGLN1, EGLN2, EGLN3, EGR1, EGR2, EGR3, EGR4, EHBP1, EHD1, EHD2, EHD3, EHD4,
EHF, EHHADH, EHMT1, EHMT2, EI24, EID1, EID2B, EIF1, EIF1AD, EIF1AX, EIF1B, EIF2A, EIF2AK1, EIF2AK2, EIF2AK3, EIF2AK4, EIF2B1, EIF2B2, EIF2B3, EIF2B4, EIF2B5, EIF2D, EIF2S1, EIF2S2, EIF2S3,
EIF2S3B, EIF3A, EIF3B, EIF3D, EIF3E, EIF3F, EIF3G, EIF3H, EIF3I, EIF3J, EIF3K, EIF3L, EIF3M, EIF4A1, EIF4A2, EIF4A3, EIF4B, EIF4E, EIF4E1B, EIF4E2, EIF4EBP1, EIF4EBP2, EIF4EBP3, EIF4ENIF1, EIF4G1,
EIF4G2, EIF4G3, EIF4H, EIF5, EIF5A, EIF5A2, EIF5B, EIF6, EIPR1, ELAC1, ELAC2, ELAPOR1, ELAPOR2, ELAVL1, ELAVL2, ELAVL3, ELAVL4, ELF1, ELF2, ELFN1, ELK1, ELK3, ELK4, ELL, ELL2,
ELL3, ELMO1, ELMO2, ELMO3, ELMOD1, ELMOD2, ELMOD3, ELN, ELOA, ELOB, ELOC, ELOF1, ELOVL1, ELOVL2, ELOVL3, ELOVL4, ELOVL5, ELOVL6, ELOVL7, ELP1, ELP2, ELP3, ELP4, ELP5, ELP6,
ELSPBP1, EMB, EMC1, EMC10, EMC2, EMC3, EMC4, EMC6, EMC7, EMC8, EMC9, EMCN, EMD, EME1, EME2, EMG1, EMILIN1, EMILIN2, EMILIN3, EML1, EML2, EML3, EML4, EML5, EML6,
EMP1, EMP2, EMP3, EMSY, EN2, ENAH, ENC1, ENDOD1, ENDOG, ENDOU, ENDOV, ENG, ENGASE, ENHO, ENKD1, ENKUR, ENO1, ENO3, ENO4, ENOPH1, ENOSF1, ENOX1, ENOX2, ENPEP, ENPP1,
ENPP2, ENPP3, ENPP4, ENPP5, ENPP7, ENSA, ENTPD4, ENTPD5, ENTPD6, ENTPD7, ENTPD8, ENTR1, ENTREP2, ENTREP3, ENY2, EOGT, EOLA1, EOLA2, EOMES, EP300, EP400, EP400P1, EPAS1, EPB41, EPB41L1,
EPB41L2, EPB41L3, EPB41L4A, EPB41L4B, EPB41L5, EPC1, EPC2, EPCAM, EPCIP, EPG5, EPHA1, EPHA10, EPHA2, EPHA3, EPHA4, EPHA5, EPHA6, EPHA7, EPHB1, EPHB2, EPHB3, EPHB4, EPHX1, EPHX2, EPHX4,
EPM2A, EPM2AIP1, EPN1, EPN2, EPOR, EPPIN, EPRS1, EPS15, EPS15L1, EPS8, EPS8L1, EPS8L2, EPS8L3, EPSTI1, EPX, ERAL1, ERAP1, ERAP2, ERBB2, ERBB4, ERBIN, ERC1, ERC2, ERCC1, ERCC2,
ERCC3, ERCC4, ERCC5, ERCC6, ERCC6L, ERCC6L2, ERCC8, ERF, ERFE, ERFL, ERG, ERG28, ERGIC1, ERGIC2, ERGIC3, ERH, ERI2, ERI3, ERICH1, ERICH5, ERICH6, ERICH6B, ERLEC1, ERLIN1, ERLIN2,
ERMAP, ERMARD, ERMN, ERMP1, ERN1, ERO1A, ERO1B, ERP29, ERP44, ERRFI1, ERV3-1, ERVK3-1, ERVMER34-1, ERVV-2, ESAM, ESCO1, ESCO2, ESD, ESF1, ESPL1, ESR2, ESRP1, ESRP2, ESRRA, ESRRG,
ESS2, ESYT1, ESYT2, ESYT3, ETAA1, ETF1, ETFA, ETFB, ETFBKMT, ETFDH, ETFRF1, ETHE1, ETNK1, ETNK2, ETNPPL, ETS2, ETV1, ETV2, ETV3, ETV4, ETV5, ETV6, ETV7, EVA1A, EVA1B,
EVC, EVC2, EVI2A, EVI5, EVI5L, EVL, EVPL, EVPLL, EWSR1, EXD1, EXD2, EXD3, EXO1, EXO5, EXOC1, EXOC1L, EXOC2, EXOC3, EXOC3L1, EXOC3L2, EXOC3L4, EXOC4, EXOC5, EXOC6, EXOC6B,
EXOC7, EXOC8, EXOG, EXOSC1, EXOSC10, EXOSC2, EXOSC3, EXOSC4, EXOSC5, EXOSC6, EXOSC7, EXOSC8, EXOSC9, EXPH5, EXT1, EXT2, EXTL1, EXTL2, EXTL3, EYA1, EYA3, EYA4, EYS, EZH1, EZH2,
EZHIP, EZR, F10, F11, F11R, F12, F13A1, F2, F2R, F2RL2, F2RL3, F3, F5, F7, F8, FA2H, FAABTP, FAAH, FAAH2, FAAP100, FAAP20, FAAP24, FABP3, FABP4, FABP5,
FABP7, FADD, FADS1, FADS2, FAF1, FAF2, FAH, FAHD1, FAHD2A, FAHD2B, FAIM, FAIM2, FAM107B, FAM110A, FAM110B, FAM110C, FAM110D, FAM111A, FAM111B, FAM114A1, FAM114A2, FAM117A, FAM117B, FAM120A, FAM120A2P,
FAM120AOS, FAM120B, FAM120C, FAM124A, FAM131A, FAM131B, FAM131C, FAM133A, FAM133B, FAM135A, FAM135B, FAM13A, FAM13B, FAM13C, FAM149B1, FAM151A, FAM151B, FAM156A, FAM161A, FAM161B, FAM162A, FAM162B, FAM163A, FAM167A, FAM168A,
FAM168B, FAM169A, FAM171A1, FAM171A2, FAM171B, FAM174A, FAM174B, FAM174C, FAM177A1, FAM177B, FAM181B, FAM184A, FAM184B, FAM185A, FAM186B, FAM187A, FAM193A, FAM193B, FAM199X, FAM204A, FAM20A, FAM20B, FAM20C, FAM216A, FAM217B,
FAM218A, FAM219B, FAM220A, FAM221A, FAM221B, FAM222A, FAM222B, FAM227A, FAM227B, FAM228A, FAM228B, FAM229B, FAM234A, FAM234B, FAM237B, FAM240B, FAM241A, FAM241B, FAM24B, FAM32A, FAM3A, FAM3C, FAM3D, FAM43A, FAM43B,
FAM47E, FAM50A, FAM50B, FAM53A, FAM53B, FAM53C, FAM76A, FAM76B, FAM78A, FAM78B, FAM81A, FAM81B, FAM86B1, FAM86B2, FAM86C1P, FAM89A, FAM89B, FAM8A1, FAM91A1, FAM9C, FAN1, FANCA, FANCB, FANCC, FANCD2,
FANCD2OS, FANCE, FANCG, FANCI, FANCL, FANCM, FANK1, FAR1, FAR2, FARP1, FARP2, FARS2, FARSA, FARSB, FAS, FASN, FASTK, FASTKD1, FASTKD2, FASTKD3, FASTKD4, FASTKD5, FAT1, FAT3, FAT4,
FATE1, FAU, FAXC, FAXDC2, FBF1, FBH1, FBL, FBLN2, FBLN5, FBLN7, FBN1, FBN2, FBN3, FBRS, FBRSL1, FBXL12, FBXL13, FBXL14, FBXL15, FBXL16, FBXL17, FBXL18, FBXL19, FBXL2, FBXL20,
FBXL3, FBXL4, FBXL5, FBXL6, FBXL7, FBXL9P, FBXO10, FBXO11, FBXO15, FBXO16, FBXO17, FBXO2, FBXO21, FBXO22, FBXO24, FBXO25, FBXO28, FBXO3, FBXO30, FBXO31, FBXO32, FBXO33, FBXO34, FBXO36, FBXO38,
FBXO39, FBXO4, FBXO41, FBXO42, FBXO43, FBXO44, FBXO45, FBXO46, FBXO47, FBXO48, FBXO5, FBXO6, FBXO7, FBXO8, FBXO9, FBXW10B, FBXW11, FBXW2, FBXW4, FBXW5, FBXW7, FBXW8, FBXW9, FCF1, FCGRT,
FCHO1, FCHO2, FCHSD1, FCHSD2, FCMR, FCSK, FDFT1, FDPS, FDX1, FDX2, FDXACB1, FDXR, FECH, FEM1A, FEM1B, FEM1C, FEN1, FER, FER1L5, FERD3L, FERMT1, FERMT2, FERRY3, FEZ1, FEZF1,
FFAR4, FGD1, FGD2, FGD3, FGD4, FGD5, FGD6, FGF1, FGF10, FGF11, FGF12, FGF13, FGF14, FGF18, FGF2, FGF20, FGF22, FGF23, FGF5, FGF9, FGFBP1, FGFBP3, FGFR1, FGFR1OP2, FGFR2,
FGFR3, FGFR4, FGFRL1, FGGY, FGL2, FGR, FH, FHAD1, FHDC1, FHIP1A, FHIP1B, FHIP2A, FHIP2B, FHIT, FHL1, FHL2, FHL3, FHOD1, FHOD3, FIBCD1, FIBIN, FIBP, FICD, FIG4, FIGLA,
FIGN, FIGNL1, FIGNL2, FILIP1, FILIP1L, FIMP1, FIP1L1, FIRRM, FIS1, FITM2, FIZ1, FJX1, FKBP10, FKBP11, FKBP14, FKBP15, FKBP1A, FKBP1B, FKBP2, FKBP3, FKBP4, FKBP5, FKBP7, FKBP8, FKBP9,
FKBPL, FKRP, FKTN, FLAD1, FLCN, FLI1, FLII, FLNA, FLNB, FLOT1, FLOT2, FLRT2, FLRT3, FLT1, FLT3, FLT3LG, FLT4, FLVCR1, FLVCR2, FLYWCH1, FLYWCH2, FMC1, FMN1, FMNL1, FMNL2,
FMNL3, FMO4, FMO5, FMR1, FN1, FN3K, FN3KRP, FNBP1, FNBP1L, FNBP4, FNDC1, FNDC10, FNDC11, FNDC3A, FNDC3B, FNDC4, FNDC5, FNDC8, FNIP1, FNIP2, FNTA, FNTB, FOCAD, FOLR3, FOS,
FOSB, FOSL1, FOSL2, FOXA2, FOXA3, FOXB1, FOXC1, FOXD1, FOXD2, FOXD3, FOXE3, FOXF1, FOXH1, FOXI1, FOXJ1, FOXJ2, FOXJ3, FOXK1, FOXK2, FOXL2NB, FOXM1, FOXN1, FOXN2, FOXN3, FOXN4,
FOXO1, FOXO3, FOXO4, FOXO6, FOXP1, FOXP2, FOXP4, FOXQ1, FOXRED1, FOXRED2, FOXS1, FPGS, FPGT, FRA10AC1, FRAS1, FRAT1, FRAT2, FREM1, FREM2, FRG1, FRK, FRMD1, FRMD3, FRMD4A, FRMD4B,
FRMD5, FRMD6, FRMD8, FRMPD1, FRMPD2, FRMPD3, FRMPD4, FRRS1, FRRS1L, FRS2, FRS3, FRY, FRYL, FRZB, FSAF1, FSBP, FSCN1, FSCN2, FSD1, FSD1L, FSIP1, FSIP2, FST, FSTL1, FSTL3,
FSTL5, FTCD, FTCDNL1, FTH1, FTL, FTO, FTSJ1, FTSJ3, FUBP1, FUBP3, FUCA1, FUCA2, FUNDC1, FUNDC2, FUOM, FUS, FUT2, FUT4, FUT6, FUT8, FUT9, FUZ, FXN, FXR1, FXR2,
FXYD3, FXYD4, FXYD6, FYB2, FYCO1, FYN, FYRD1, FYTTD1, FZD1, FZD10, FZD2, FZD3, FZD4, FZD5, FZD6, FZD7, FZD8, FZD9, FZR1, G2E3, G3BP1, G3BP2, G6PC3, G6PD, GAA,
GAB1, GAB2, GAB4, GABARAP, GABARAPL1, GABARAPL2, GABBR1, GABPA, GABPB1, GABPB2, GABRA1, GABRA3, GABRA5, GABRA6, GABRB2, GABRG3, GABRP, GAD1, GADD45A, GADD45B, GADD45G, GADD45GIP1, GADL1, GAGE13, GAK,
GAL3ST1, GAL3ST3, GAL3ST4, GALC, GALE, GALK1, GALK2, GALM, GALNS, GALNT1, GALNT10, GALNT11, GALNT12, GALNT13, GALNT16, GALNT17, GALNT18, GALNT2, GALNT3, GALNT4, GALNT7, GALNTL5, GALR1, GALR2, GALR3,
GALT, GAMT, GAN, GANAB, GANC, GAP43, GAPDH, GAPVD1, GAR1, GAREM1, GAREM2, GARIN1A, GARIN3, GARIN5A, GARIN6, GARNL3, GARRE1, GARS1, GART, GAS1, GAS2, GAS2L1, GAS2L3, GAS7, GASK1A,
GAST, GATA2, GATA3, GATA4, GATA5, GATAD1, GATAD2A, GATAD2B, GATB, GATC, GATD1, GATD3B, GATM, GBA1, GBA2, GBE1, GBF1, GBGT1, GBP4, GBP5, GBX2, GCA, GCAT, GCC1, GCC2,
GCDH, GCFC2, GCGR, GCH1, GCHFR, GCKR, GCLC, GCLM, GCM2, GCN1, GCNT3, GCSAM, GCSH, GDAP1, GDAP2, GDE1, GDF1, GDF10, GDF11, GDF15, GDF5, GDF5-AS1, GDF6, GDF7, GDF9,
GDI1, GDI2, GDNF, GDPD1, GDPD2, GDPD4, GDPD5, GDPGP1, GEM, GEMIN2, GEMIN4, GEMIN5, GEMIN6, GEMIN7, GEMIN8, GEN1, GET1, GET3, GET4, GFAP, GFER, GFI1B, GFM1, GFM2, GFOD1,
GFOD2, GFPT1, GFPT2, GFRA1, GFRA3, GFUS, GFY, GGA1, GGA2, GGA3, GGACT, GGCT, GGCX, GGH, GGN, GGNBP2, GGPS1, GGT1, GGT5, GGT7, GHDC, GHITM, GHR, GHRH, GHRHR,
GHRL, GHSR, GID4, GID8, GIGYF1, GIGYF2, GIMAP7, GIMAP8, GIN1, GINM1, GINS1, GINS2, GINS3, GINS4, GIPC1, GIPC2, GIPC3, GIPR, GIT1, GIT2, GJA1, GJA3, GJA5, GJA8, GJB2,
GJC1, GJC2, GJC3, GJD4, GK, GK2, GK5, GKAP1, GLA, GLB1, GLB1L, GLB1L3, GLCCI1, GLCE, GLDC, GLDN, GLE1, GLG1, GLI1, GLI2, GLI3, GLI4, GLIPR1, GLIPR1L1, GLIPR1L2,
GLIPR2, GLIS1, GLIS3, GLMN, GLMP, GLO1, GLOD4, GLOD5, GLRA1, GLRA3, GLRB, GLRX, GLRX2, GLRX3, GLRX5, GLS, GLS2, GLT1D1, GLT8D1, GLT8D2, GLTP, GLTPD2, GLUD1, GLUL, GLYATL1,
GLYATL2, GLYCTK, GLYR1, GM2A, GMCL1, GMDS, GMEB1, GMEB2, GMFB, GMFG, GMIP, GMNC, GMNN, GMPPA, GMPPB, GMPR, GMPR2, GMPS, GNA11, GNA12, GNA13, GNA15, GNAI1, GNAI2, GNAI3,
GNAL, GNAO1, GNAQ, GNAS, GNAT2, GNAZ, GNB1, GNB1L, GNB2, GNB4, GNB5, GNE, GNG10, GNG11, GNG12, GNG2, GNG3, GNG4, GNG5, GNG7, GNL1, GNL2, GNL3, GNL3L, GNLY,
GNPAT, GNPDA1, GNPDA2, GNPNAT1, GNPTAB, GNPTG, GNRH2, GNS, GOLGA1, GOLGA2, GOLGA3, GOLGA4, GOLGA5, GOLGA6A, GOLGA6L22, GOLGA6L6, GOLGA7, GOLGA7B, GOLGA8A, GOLGA8B, GOLGB1, GOLIM4, GOLM1, GOLM2, GOLPH3,
GOLPH3L, GOLT1A, GOLT1B, GON4L, GON7, GOPC, GORAB, GORASP1, GORASP2, GOSR1, GOSR2, GOT1, GOT2, GPA33, GPAA1, GPALPP1, GPAM, GPANK1, GPAT3, GPAT4, GPATCH1, GPATCH11, GPATCH2, GPATCH2L, GPATCH3,
GPATCH4, GPATCH8, GPBP1, GPBP1L1, GPC1, GPC2, GPC3, GPC4, GPC5, GPC6, GPCPD1, GPD1, GPD1L, GPER1, GPHN, GPHRA, GPHRB, GPI, GPKOW, GPLD1, GPM6A, GPM6B, GPN1, GPN2, GPN3,
GPNMB, GPR107, GPR108, GPR137, GPR137B, GPR137C, GPR143, GPR146, GPR148, GPR149, GPR150, GPR153, GPR155, GPR156, GPR157, GPR158, GPR15LG, GPR160, GPR161, GPR162, GPR17, GPR173, GPR176, GPR180, GPR183,
GPR19, GPR21, GPR27, GPR3, GPR35, GPR37, GPR37L1, GPR39, GPR50, GPR52, GPR6, GPR63, GPR68, GPR75, GPR82, GPR83, GPR85, GPR87, GPRASP2, GPRC5A, GPRC5B, GPRIN1, GPRIN3, GPS1, GPS2,
GPSM1, GPSM2, GPSM3, GPT2, GPX1, GPX3, GPX4, GPX8, GRAMD1A, GRAMD1B, GRAMD1C, GRAMD4, GRAP2, GRB10, GRB14, GRB2, GREB1, GREB1L, GREM2, GRHL1, GRHL2, GRHPR, GRIA1, GRIA2, GRIA4,
GRID1, GRID2, GRIFIN, GRIK1, GRIK4, GRIK5, GRIN1, GRIN2A, GRIN2B, GRIN3A, GRIN3B, GRINA, GRIP1, GRIP2, GRIPAP1, GRK1, GRK2, GRK3, GRK4, GRK5, GRK6, GRK7, GRM2, GRM3, GRM8,
GRN, GRP, GRPEL1, GRPEL2, GRPR, GRSF1, GRTP1, GRWD1, GSAP, GSC, GSDMA, GSDME, GSE1, GSK3A, GSK3B, GSKIP, GSN, GSPT1, GSPT2, GSR, GSS, GSTA4, GSTCD, GSTM2, GSTM3,
GSTM4, GSTO1, GSTO2, GSTP1, GSTZ1, GSX1, GTF2A1, GTF2A1L, GTF2A2, GTF2B, GTF2E1, GTF2E2, GTF2F1, GTF2F2, GTF2H1, GTF2H2C, GTF2H3, GTF2H4, GTF2H5, GTF2I, GTF2IRD1, GTF2IRD2, GTF2IRD2B, GTF3A, GTF3C1,
GTF3C2, GTF3C3, GTF3C4, GTF3C5, GTF3C6, GTPBP1, GTPBP10, GTPBP2, GTPBP3, GTPBP4, GTPBP6, GTPBP8, GTSE1, GTSF1, GUCA1B, GUCD1, GUCY1A2, GUCY1B1, GUCY2C, GUF1, GUK1, GULP1, GUSB, GVQW3, GXYLT1,
GXYLT2, GYG1, GYG2, GYPC, GYS1, GYS2, GZF1, GZMA, H1-0, H1-10, H1-2, H1-3, H1-4, H1-5, H2AC11, H2AC12, H2AC14, H2AC18, H2AC20, H2AC21, H2AC25, H2AC4, H2AC6, H2AC7, H2AJ,
H2AX, H2AZ1, H2AZ2, H2BC1, H2BC11, H2BC12, H2BC13, H2BC15, H2BC17, H2BC18, H2BC21, H2BC26, H2BC3, H2BC4, H2BC5, H2BC9, H3-3A, H3C1, H4C1, H6PD, HAAO, HABP2, HABP4, HACD1, HACD2,
HACD3, HACD4, HACE1, HACL1, HACL2, HADH, HADHA, HADHB, HAGH, HAGHL, HAL, HAND2, HAO2, HAP1, HAPLN1, HAPLN2, HAPLN3, HAPLN4, HAPSTR1, HARBI1, HARS1, HARS2, HAS1, HAS2, HASPIN,
HAT1, HAUS1, HAUS2, HAUS3, HAUS4, HAUS5, HAUS6, HAUS8, HAVCR2, HAX1, HBEGF, HBM, HBP1, HBQ1, HBS1L, HBZ, HCAR1, HCCS, HCFC1, HCFC1R1, HCFC2, HCN1, HCN2, HCN3, HCN4,
HCRT, HCRTR1, HCRTR2, HCST, HDAC1, HDAC10, HDAC11, HDAC2, HDAC3, HDAC4, HDAC5, HDAC6, HDAC7, HDAC8, HDAC9, HDC, HDDC2, HDDC3, HDGF, HDGFL1, HDGFL2, HDGFL3, HDHD2, HDHD3, HDHD5,
HDIP1, HDLBP, HDX, HEATR1, HEATR3, HEATR5A, HEATR5B, HEATR6, HEBP1, HEBP2, HECA, HECTD1, HECTD2, HECTD3, HECTD4, HECW1, HECW2, HEG1, HELB, HELLS, HELQ, HELZ, HELZ2, HEMK1, HEMK2,
HENMT1, HEPH, HEPHL1, HERC1, HERC2, HERC3, HERC4, HERC5, HERC6, HERPUD1, HERPUD2, HES1, HES4, HES6, HES7, HESX1, HEXA, HEXB, HEXD, HEXIM1, HEXIM2, HEY1, HEY2, HFM1, HGD,
HGFAC, HGH1, HGS, HGSNAT, HHAT, HHEX, HHIP, HHIPL1, HIBADH, HIBCH, HIC1, HIC2, HIF1A, HIF1AN, HIF3A, HIGD1A, HIGD1B, HIGD1C, HIGD2A, HIGD2B, HIKESHI, HILPDA, HINFP, HINT1, HINT2,
HINT3, HIP1, HIP1R, HIPK1, HIPK2, HIPK3, HIRA, HIRIP3, HIVEP1, HIVEP2, HIVEP3, HJURP, HJV, HK1, HK2, HLA-B, HLA-DMA, HLCS, HLF, HLTF, HM13, HMBOX1, HMBS, HMCES, HMCN1,
HMCN2, HMG20A, HMG20B, HMGA1, HMGA2, HMGB1, HMGB2, HMGB3, HMGCL, HMGCR, HMGCS1, HMGN1, HMGN2, HMGN3, HMGN4, HMGN5, HMGXB3, HMGXB4, HMMR, HMOX1, HMOX2, HNF1A, HNF4A, HNF4G, HNMT,
HNRNPA0, HNRNPA1, HNRNPA1L3, HNRNPA2B1, HNRNPA3, HNRNPAB, HNRNPC, HNRNPD, HNRNPDL, HNRNPF, HNRNPH1, HNRNPH2, HNRNPH3, HNRNPK, HNRNPL, HNRNPLL, HNRNPM, HNRNPR, HNRNPU, HNRNPUL1, HNRNPUL2, HNRNPUL2-BSCL2, HOATZ, HOGA1, HOMER1,
HOMER2, HOMER3, HOMEZ, HOOK1, HOOK2, HOOK3, HORMAD1, HORMAD2, HOXA10, HOXA11, HOXA13, HOXA2, HOXA4, HOXA5, HOXA6, HOXA7, HOXA9, HOXB4, HOXB5, HOXB7, HOXB8, HOXC10, HOXC12, HOXC13, HOXC8,
HOXD12, HOXD8, HOXD9, HP1BP3, HPCAL1, HPCAL4, HPF1, HPGDS, HPN, HPR, HPRT1, HPS1, HPS3, HPS4, HPS5, HPS6, HPSE, HPSE2, HRAS, HRH1, HRH2, HRH4, HROB, HS1BP3, HS2ST1,
HS3ST2, HS3ST3A1, HS3ST3B1, HS3ST4, HS3ST5, HS6ST1, HS6ST2, HS6ST3, HSBP1, HSCB, HSD11B1, HSD11B1L, HSD11B2, HSD17B1, HSD17B10, HSD17B11, HSD17B12, HSD17B14, HSD17B2, HSD17B4, HSD17B6, HSD17B7, HSD17B8, HSDL1, HSDL2,
HSF1, HSF2, HSF2BP, HSF4, HSF5, HSP90AA1, HSP90AB1, HSP90B1, HSPA13, HSPA14, HSPA1A, HSPA1B, HSPA2, HSPA4, HSPA4L, HSPA5, HSPA6, HSPA8, HSPA9, HSPB1, HSPB2, HSPB2-C11orf52, HSPB6, HSPB9, HSPBAP1,
HSPBP1, HSPD1, HSPE1, HSPE1-MOB4, HSPG2, HSPH1, HTATSF1, HTD2, HTR1A, HTR1B, HTR1E, HTR1F, HTR2A, HTR2B, HTR2C, HTR3C, HTR4, HTR5A, HTR7, HTRA1, HTRA2, HTT, HUNK, HUS1, HUS1B,
HUWE1, HVCN1, HYAL2, HYAL3, HYCC1, HYCC2, HYDIN, HYKK, HYLS1, HYOU1, HYPK, IARS1, IARS2, IBA57, IBSP, IBTK, ICA1, ICA1L, ICAM1, ICAM3, ICAM5, ICE1, ICE2, ICMT, ICOS,
ID1, ID2, ID3, ID4, IDE, IDH1, IDH2, IDH3A, IDH3B, IDH3G, IDI1, IDNK, IDO1, IDUA, IER2, IER3, IER3IP1, IER5, IER5L, IFFO1, IFFO2, IFI16, IFI27L1, IFI35, IFI44L,
IFI6, IFIH1, IFIT1, IFIT2, IFIT3, IFIT5, IFITM1, IFITM2, IFITM3, IFNA1, IFNAR1, IFNAR2, IFNGR1, IFNGR2, IFNL1, IFNLR1, IFNW1, IFRD1, IFRD2, IFT122, IFT140, IFT172, IFT20, IFT22, IFT25,
IFT27, IFT38, IFT43, IFT46, IFT52, IFT54, IFT56, IFT57, IFT70A, IFT70B, IFT74, IFT80, IFT81, IFT88, IFTAP, IGBP1, IGDCC3, IGDCC4, IGF1, IGF1R, IGF2, IGF2BP1, IGF2BP2, IGF2BP3, IGF2R,
IGFALS, IGFBP2, IGFBP3, IGFBP4, IGFBP5, IGFBP6, IGFBP7, IGFBPL1, IGFL2, IGFL3, IGFL4, IGFLR1, IGFN1, IGHMBP2, IGKV2D-40, IGKV6D-41, IGLC1, IGLC3, IGLJ1, IGLON5, IGLV1-47, IGLV10-54, IGLV2-33, IGLV3-10, IGLV3-9,
IGLV4-69, IGLV9-49, IGSF10, IGSF11, IGSF21, IGSF22, IGSF23, IGSF3, IGSF5, IGSF6, IGSF8, IGSF9, IGSF9B, IK, IKBIP, IKBKB, IKBKE, IKBKG, IKZF1, IKZF2, IKZF3, IKZF4, IKZF5, IL10RA, IL11,
IL11RA, IL12A, IL12B, IL12RB2, IL13RA1, IL15, IL15RA, IL17B, IL17C, IL17RA, IL17RB, IL17RC, IL17RD, IL17RE, IL17REL, IL18, IL19, IL1R1, IL1RAP, IL1RAPL2, IL20, IL20RA, IL20RB, IL21R, IL23A,
IL23R, IL27RA, IL2RA, IL2RB, IL31, IL36A, IL36B, IL36R, IL4I1, IL4R, IL5, IL5RA, IL6R, IL6ST, IL7, IL7R, ILDR1, ILDR2, ILF2, ILF3, ILK, ILKAP, ILRUN, IMMP1L, IMMP2L,
IMMT, IMP3, IMP4, IMPA1, IMPA2, IMPACT, IMPDH1, IMPDH2, IMPG1, INA, INAFM1, INAFM2, INAVA, INCA1, INCENP, INF2, ING1, ING2, ING3, ING4, ING5, INHA, INHBA, INHBE, INIP,
INKA1, INKA2, INO80, INO80B, INO80B-WBP1, INO80C, INO80D, INO80E, INPP1, INPP4A, INPP4B, INPP5A, INPP5B, INPP5E, INPP5F, INPP5J, INPP5K, INPPL1, INSIG1, INSIG2, INSL4, INSL6, INSM1, INSM2, INSR,
INSRR, INSYN1, INSYN2A, INSYN2B, INTS1, INTS10, INTS11, INTS12, INTS13, INTS14, INTS15, INTS2, INTS3, INTS4, INTS5, INTS6, INTS6L, INTS7, INTS8, INTS9, INTU, INVS, IP6K1, IP6K2, IPMK,
IPO11, IPO13, IPO4, IPO5, IPO7, IPO8, IPO9, IPPK, IQANK1, IQCB1, IQCC, IQCE, IQCF3, IQCH, IQCJ, IQCJ-SCHIP1, IQCM, IQGAP1, IQGAP2, IQGAP3, IQSEC1, IQUB, IRAK1, IRAK1BP1, IRAK2,
IRAK3, IRAK4, IREB2, IRF1, IRF2, IRF2BP1, IRF2BP2, IRF3, IRF4, IRF6, IRF7, IRF8, IRF9, IRGM, IRGQ, IRS1, IRS2, IRS4, IRX1, IRX2, IRX2-DT, IRX3, IRX5, IRX6, ISCA1,
ISCA2, ISCU, ISG15, ISG20L2, ISL1, ISL2, ISLR, ISLR2, ISM1, ISM2, ISOC1, ISOC2, IST1, ISY1, ISYNA1, ITCH, ITFG1, ITFG2, ITGA1, ITGA10, ITGA11, ITGA2, ITGA2B, ITGA3, ITGA4,
ITGA5, ITGA6, ITGA7, ITGA9, ITGAE, ITGAL, ITGAV, ITGB1, ITGB1BP1, ITGB2, ITGB3, ITGB3BP, ITGB5, ITGB7, ITGB8, ITIH4, ITIH5, ITK, ITM2B, ITM2C, ITPA, ITPK1, ITPKA, ITPKB, ITPKC,
ITPR1, ITPR2, ITPR3, ITPRID1, ITPRID2, ITPRIP, ITPRIPL2, ITSN1, ITSN2, IVD, IVNS1ABP, IWS1, IZUMO1, IZUMO1R, IZUMO4, JADE1, JADE2, JADE3, JAG1, JAG2, JAGN1, JAK1, JAK2, JAK3, JAKMIP1,
JAKMIP2, JAM2, JARID2, JCHAIN, JDP2, JKAMP, JMJD1C, JMJD4, JMJD6, JMJD7, JMY, JOSD1, JOSD2, JPH1, JPH2, JPH4, JPT1, JPT2, JRK, JRKL, JSRP1, JTB, JUN, JUNB, JUND,
JUP, KANK1, KANK2, KANK3, KANSL1, KANSL1L, KANSL2, KANSL3, KANTR, KARS1, KAT14, KAT2A, KAT2B, KAT5, KAT6A, KAT6B, KAT7, KAT8, KATNA1, KATNAL1, KATNAL2, KATNB1, KATNBL1, KATNIP, KAZALD1,
KBTBD13, KBTBD2, KBTBD3, KBTBD4, KBTBD6, KBTBD7, KBTBD8, KCMF1, KCNA3, KCNA4, KCNA5, KCNA7, KCNAB1, KCNAB3, KCNB1, KCNB2, KCNC1, KCNC3, KCNC4, KCND2, KCND3, KCNE1, KCNE2, KCNF1, KCNG1,
KCNG3, KCNH1, KCNH2, KCNH3, KCNH7, KCNH8, KCNIP1, KCNIP2, KCNIP4, KCNJ10, KCNJ11, KCNJ2, KCNJ3, KCNJ4, KCNJ5, KCNJ6, KCNJ8, KCNJ9, KCNK1, KCNK12, KCNK13, KCNK2, KCNK3, KCNK5, KCNK6,
KCNMA1, KCNMB2, KCNMB3, KCNMB4, KCNN1, KCNN2, KCNN3, KCNN4, KCNQ2, KCNQ3, KCNQ4, KCNQ5, KCNS1, KCNS3, KCNT1, KCNT2, KCNV2, KCP, KCTD1, KCTD10, KCTD11, KCTD12, KCTD13, KCTD14, KCTD15,
KCTD16, KCTD17, KCTD19, KCTD2, KCTD20, KCTD21, KCTD3, KCTD5, KCTD6, KCTD7, KCTD8, KCTD9, KDELR1, KDELR2, KDELR3, KDF1, KDM1A, KDM1B, KDM2A, KDM2B, KDM3A, KDM3B, KDM4A, KDM4B, KDM4C,
KDM4D, KDM5A, KDM5B, KDM5C, KDM5D, KDM6A, KDM6B, KDM7A, KDM8, KDR, KDSR, KEAP1, KGD4, KHDC1, KHDC3L, KHDC4, KHDRBS1, KHDRBS2, KHDRBS3, KHK, KHNYN, KHSRP, KIAA0040, KIAA0232, KIAA0319,
KIAA0319L, KIAA0408, KIAA0513, KIAA0586, KIAA0753, KIAA0825, KIAA0930, KIAA1143, KIAA1191, KIAA1217, KIAA1328, KIAA1549, KIAA1549L, KIAA1586, KIAA1614, KIAA1671, KIAA1755, KIAA1958, KIAA2012, KIAA2013, KICS2, KIDINS220, KIF11, KIF12, KIF13A,
KIF13B, KIF14, KIF15, KIF16B, KIF17, KIF18A, KIF18B, KIF19, KIF1A, KIF1B, KIF1C, KIF20A, KIF20B, KIF21A, KIF21B, KIF22, KIF24, KIF25, KIF26A, KIF26B, KIF27, KIF2A, KIF2C, KIF3A, KIF3B,
KIF3C, KIF4A, KIF5B, KIF5C, KIF6, KIF7, KIF9, KIFBP, KIFC1, KIFC2, KIFC3, KIN, KIRREL1, KIRREL2, KIRREL3, KISS1R, KIT, KITLG, KIZ, KL, KLB, KLC1, KLC2, KLC3, KLC4,
KLF10, KLF11, KLF12, KLF13, KLF14, KLF15, KLF16, KLF2, KLF3, KLF5, KLF6, KLF7, KLHDC1, KLHDC10, KLHDC2, KLHDC3, KLHDC4, KLHDC8A, KLHDC8B, KLHDC9, KLHL1, KLHL10, KLHL11, KLHL12, KLHL14,
KLHL17, KLHL18, KLHL2, KLHL20, KLHL21, KLHL22, KLHL23, KLHL24, KLHL25, KLHL26, KLHL27, KLHL28, KLHL29, KLHL3, KLHL32, KLHL34, KLHL36, KLHL4, KLHL41, KLHL42, KLHL5, KLHL6, KLHL7, KLHL8, KLHL9,
KLK14, KLK15, KLKB1, KLLN, KLRC1, KLRG1, KLRG2, KLRK1, KMT2A, KMT2B, KMT2C, KMT2D, KMT2E, KMT5A, KMT5B, KMT5C, KNDC1, KNL1, KNOP1, KNSTRN, KNTC1, KPNA1, KPNA2, KPNA3, KPNA4,
KPNA5, KPNA6, KPNB1, KPRP, KPTN, KRABD2, KRABD3, KRABD4, KRAS, KRCC1, KREMEN1, KREMEN2, KRI1, KRIT1, KRR1, KRT10, KRT10-AS1, KRT19, KRT222, KRT27, KRT36, KRT7, KRT72, KRT78, KRTAP10-1,
KRTAP10-10, KRTAP10-12, KRTAP10-2, KRTAP10-3, KRTAP10-5, KRTAP10-6, KRTAP12-1, KRTAP13-3, KRTAP19-4, KRTAP4-3, KRTAP4-4, KRTAP5-10, KRTAP6-1, KRTAP6-2, KRTCAP2, KRTCAP3, KRTDAP, KSR1, KSR2, KTI12, KTN1, KXD1, KYAT1, KYAT3, L2HGDH,
L3HYPDH, L3MBTL1, L3MBTL2, L3MBTL3, LACC1, LACTB, LACTB2, LAD1, LAGE3, LAMA1, LAMA2, LAMA3, LAMA4, LAMA5, LAMB1, LAMB2, LAMC1, LAMC2, LAMP1, LAMP2, LAMP3, LAMTOR1, LAMTOR2, LAMTOR3, LAMTOR4,
LAMTOR5, LANCL1, LANCL2, LAP3, LAPTM4A, LARGE1, LARGE2, LARP1, LARP1B, LARP4, LARP4B, LARP6, LARP7, LARS1, LARS2, LAS1L, LASP1, LAT, LAT2, LATS1, LATS2, LAYN, LBH, LBHD1, LBR,
LBX1, LBX2, LCA5, LCA5L, LCE1B, LCE1C, LCE1E, LCE1F, LCE2A, LCE3A, LCE3D, LCK, LCLAT1, LCMT1, LCMT2, LCN10, LCN12, LCN15, LCN9, LCOR, LCORL, LCP1, LCTL, LDAF1, LDAH,
LDB1, LDB2, LDB3, LDHA, LDHB, LDHC, LDHD, LDLR, LDLRAD2, LDLRAD3, LDLRAD4, LDLRAP1, LDOC1, LEF1, LEFTY1, LEFTY2, LELP1, LEMD2, LEMD3, LENEP, LENG1, LENG8, LEO1, LEPR, LEPROT,
LEPROTL1, LETM1, LETM2, LETMD1, LFNG, LGALS1, LGALS2, LGALS3, LGALS3BP, LGALS7, LGALSL, LGI2, LGMN, LGR4, LGR5, LHCGR, LHFPL1, LHFPL2, LHFPL3, LHFPL4, LHFPL5, LHFPL6, LHPP, LHX1, LHX2,
LHX3, LHX4, LHX6, LIAS, LIAT1, LIFR, LIG1, LIG3, LIG4, LILRB1, LIM2, LIMA1, LIMCH1, LIMD1, LIMD2, LIME1, LIMK1, LIMK2, LIMS1, LIN28A, LIN28B, LIN37, LIN52, LIN54, LIN7A,
LIN7B, LIN7C, LIN9, LINC02694, LINC02881, LINC02898, LINC02914, LINC02961, LINC03042, LINC03043, LINGO1, LINS1, LIPA, LIPC, LIPE, LIPG, LIPT1, LIPT2, LITAF, LIX1L, LKAAEAR1, LLGL1, LLGL2, LLPH, LMAN2,
LMAN2L, LMBR1, LMBR1L, LMBRD1, LMBRD2, LMCD1, LMF1, LMF2, LMLN, LMNA, LMNB1, LMNB2, LMNTD1, LMNTD2, LMO1, LMO2, LMO4, LMO7, LMO7DN, LMOD1, LMOD2, LMTK1, LMTK2, LMTK3, LMX1B,
LNP1, LNPEP, LNPK, LNX1, LNX2, LOC100505841, LOC102723971, LOC102724159, LOC112694756, LOC400499, LOC440313, LOC645967, LOC730098, LONP1, LONP2, LONRF1, LONRF2, LOX, LOXHD1, LOXL1, LOXL2, LOXL3, LOXL4, LPAR1, LPAR4,
LPAR5, LPAR6, LPCAT1, LPCAT2, LPCAT3, LPCAT4, LPGAT1, LPIN1, LPIN2, LPIN3, LPL, LPP, LPXN, LRAT, LRATD1, LRATD2, LRBA, LRCH1, LRCH2, LRCH3, LRCH4, LRFN2, LRFN3, LRFN4, LRFN5,
LRGUK, LRIF1, LRIG1, LRIG2, LRIG3, LRMDA, LRP1, LRP10, LRP11, LRP12, LRP1B, LRP2, LRP2BP, LRP3, LRP4, LRP5, LRP5L, LRP6, LRP8, LRPAP1, LRPPRC, LRR1, LRRC1, LRRC14, LRRC17,
LRRC18, LRRC20, LRRC23, LRRC24, LRRC25, LRRC27, LRRC28, LRRC3, LRRC31, LRRC32, LRRC34, LRRC36, LRRC37A3, LRRC37B, LRRC3B, LRRC4, LRRC40, LRRC41, LRRC42, LRRC43, LRRC45, LRRC46, LRRC47, LRRC49, LRRC4B,
LRRC4C, LRRC52, LRRC55, LRRC57, LRRC58, LRRC59, LRRC63, LRRC69, LRRC7, LRRC71, LRRC72, LRRC73, LRRC74B, LRRC75A, LRRC75B, LRRC8A, LRRC8B, LRRC8C, LRRC8D, LRRC8E, LRRC9, LRRCC1, LRRD1, LRRFIP1, LRRFIP2,
LRRIQ1, LRRIQ3, LRRK1, LRRK2, LRRN1, LRRN2, LRRN4CL, LRRTM1, LRRTM2, LRRTM3, LRSAM1, LRTOMT, LRWD1, LSAMP, LSG1, LSM1, LSM10, LSM11, LSM12, LSM14A, LSM14B, LSM2, LSM3, LSM4, LSM5,
LSM6, LSM7, LSM8, LSMEM1, LSP1, LSR, LSS, LTA4H, LTAP1, LTB4R, LTBP1, LTBP2, LTBP3, LTBP4, LTN1, LTO1, LTV1, LUC7L, LUC7L2, LUC7L3, LUM, LURAP1, LURAP1L, LUZP1, LUZP2,
LVRN, LXN, LY6K, LY75, LYAR, LYG1, LYG2, LYL1, LYN, LYNX1, LYNX1-SLURP2, LYPD1, LYPD5, LYPD6, LYPD6B, LYPLA1, LYPLA2, LYPLAL1, LYRM1, LYRM2, LYRM4, LYRM7, LYRM9, LYSMD1, LYSMD2,
LYSMD3, LYSMD4, LYST, LYZ, LZIC, LZTFL1, LZTR1, LZTS1, LZTS2, LZTS3, M6PR, MAB21L2, MACC1, MACF1, MACIR, MACO1, MACROD1, MACROD2, MACROH2A1, MACROH2A2, MAD1L1, MAD2L1, MAD2L1BP, MAD2L2, MADCAM1,
MADD, MAEA, MAEL, MAF, MAF1, MAFA, MAFB, MAFG, MAFK, MAGEA10, MAGEA8, MAGEB18, MAGEC1, MAGEC3, MAGED1, MAGED2, MAGEF1, MAGEH1, MAGEL2, MAGI1, MAGI2, MAGI3, MAGOH, MAGOHB, MAGT1,
MAIP1, MAJIN, MAK, MAK16, MAL2, MALL, MALSU1, MALT1, MAMDC4, MAML1, MAML2, MAML3, MAMSTR, MAN1A1, MAN1A2, MAN1B1, MAN1C1, MAN2A1, MAN2A2, MAN2B1, MAN2B2, MAN2C1, MANBA, MANBAL, MANEA,
MANEAL, MANF, MANSC1, MANSC4, MAOA, MAP1A, MAP1B, MAP1LC3A, MAP1LC3B, MAP1LC3C, MAP1S, MAP2, MAP2K1, MAP2K2, MAP2K4, MAP2K5, MAP2K6, MAP2K7, MAP3K1, MAP3K10, MAP3K11, MAP3K12, MAP3K13, MAP3K15, MAP3K20,
MAP3K21, MAP3K3, MAP3K4, MAP3K5, MAP3K6, MAP3K7, MAP3K8, MAP3K9, MAP4, MAP4K1, MAP4K2, MAP4K3, MAP4K4, MAP4K5, MAP6D1, MAP7, MAP7D1, MAP7D3, MAP9, MAPDA, MAPK1, MAPK10, MAPK11, MAPK12, MAPK14,
MAPK1IP1L, MAPK3, MAPK6, MAPK7, MAPK8, MAPK8IP1, MAPK8IP2, MAPK8IP3, MAPK9, MAPKAP1, MAPKAPK2, MAPKAPK3, MAPKAPK5, MAPKBP1, MAPRE1, MAPRE2, MAPRE3, MAPT, MARCHF1, MARCHF10, MARCHF2, MARCHF3, MARCHF4, MARCHF5, MARCHF6,
MARCHF7, MARCHF8, MARCHF9, MARCKS, MARCKSL1, MARCOL, MARF1, MARK1, MARK2, MARK3, MARK4, MARS1, MARS2, MARVELD1, MARVELD3, MASP1, MASP2, MAST1, MAST2, MAST4, MASTL, MAT2A, MAT2B, MATCAP1, MATCAP2,
MATN2, MATN3, MATR3, MAU2, MAVS, MAX, MAZ, MB, MB21D2, MBD1, MBD2, MBD3, MBD3L1, MBD4, MBD5, MBD6, MBIP, MBLAC1, MBLAC2, MBNL1, MBNL2, MBNL3, MBOAT1, MBOAT2, MBOAT7,
MBTD1, MBTPS1, MBTPS2, MC3R, MC5R, MCAM, MCAT, MCC, MCCC1, MCEE, MCF2, MCF2L, MCF2L2, MCFD2, MCHR1, MCIDAS, MCL1, MCM10, MCM2, MCM3, MCM3AP, MCM4, MCM5, MCM6, MCM7,
MCM8, MCM9, MCMBP, MCMDC2, MCOLN1, MCOLN2, MCOLN3, MCPH1, MCRIP1, MCRIP2, MCRS1, MCTP1, MCTP2, MCTS1, MCU, MCUB, MCUR1, MDC1, MDFIC, MDGA1, MDGA2, MDH1, MDH1B, MDH2, MDK,
MDM2, MDM4, MDN1, MDP1, MDS2, ME2, ME3, MEA1, MEAF6, MEAK7, MECOM, MECP2, MECR, MED1, MED10, MED11, MED12, MED12L, MED13, MED13L, MED14, MED15, MED16, MED17, MED18,
MED19, MED20, MED21, MED22, MED23, MED24, MED25, MED26, MED27, MED28, MED29, MED30, MED31, MED4, MED6, MED7, MED8, MED9, MEF2A, MEF2B, MEF2C, MEF2D, MEGF10, MEGF11, MEGF6,
MEGF8, MEGF9, MEI1, MEIG1, MEIKIN, MEIOC, MEIOSIN, MEIS1, MEIS2, MEIS3, MELK, MELTF, MEMO1, MEN1, MEOX1, MEOX2, MEPCE, MEPE, MERTK, MESD, MESP1, MEST, MET, METAP1, METAP1D,
METAP2, METRN, METRNL, METTL1, METTL13, METTL14, METTL15, METTL16, METTL17, METTL18, METTL21A, METTL22, METTL23, METTL24, METTL25, METTL25B, METTL26, METTL27, METTL2A, METTL2B, METTL3, METTL4, METTL5, METTL6, METTL8,
METTL9, MEX3A, MEX3B, MEX3C, MEX3D, MFAP1, MFAP3, MFAP3L, MFAP4, MFF, MFGE8, MFHAS1, MFN1, MFN2, MFRP, MFSD1, MFSD11, MFSD12, MFSD2A, MFSD2B, MFSD6, MFSD8, MGA, MGAT1, MGAT2,
MGAT3, MGAT4A, MGAT4B, MGAT4D, MGAT5, MGAT5B, MGLL, MGME1, MGP, MGRN1, MGST1, MGST2, MGST3, MIA2, MIA3, MIB1, MIB2, MICAL1, MICAL2, MICAL3, MICALL1, MICALL2, MICB, MICOS10, MICOS10-NBL1,
MICOS13, MICU1, MICU2, MICU3, MID1, MID1IP1, MIDEAS, MIDN, MIEF1, MIEF2, MIEN1, MIER1, MIER2, MIF, MIF4GD, MIGA1, MIGA2, MIIP, MIMS1, MINAR1, MINAR2, MINDY1, MINDY2, MINDY3, MINDY4,
MINK1, MINPP1, MIOS, MIP, MIPEP, MIPOL1, MIR1915HG, MIR9-1HG, MIS12, MIS18A, MIS18BP1, MISFA, MISO1, MITD1, MITF, MIX23, MIXL1, MKI67, MKKS, MKLN1, MKNK1, MKNK2, MKRN1, MKRN2, MKRN2OS,
MKRN3, MKS1, MKX, MLC1, MLEC, MLF1, MLF2, MLH1, MLLT1, MLLT10, MLLT11, MLLT3, MLLT6, MLNR, MLPH, MLST8, MLX, MLXIP, MLYCD, MMAA, MMAB, MMACHC, MMADHC, MMD2, MMGT1,
MMP10, MMP11, MMP15, MMP16, MMP17, MMP2, MMP23B, MMP24OS, MMP25, MMP9, MMRN1, MMRN2, MMS19, MMS22L, MMUT, MN1, MNAT1, MND1, MNS1, MNT, MNX1, MOAP1, MOB1A, MOB1B, MOB3A,
MOB3B, MOB3C, MOB4, MOBP, MOCOS, MOCS1, MOCS2, MOCS3, MOGAT1, MOGAT3, MOGS, MOK, MON1A, MON1B, MON2, MORC2, MORC3, MORC4, MORF4L1, MORF4L2, MORN1, MORN2, MORN3, MORN4, MORN5,
MOSMO, MOSPD1, MOSPD2, MOSPD3, MOXD1, MPC1, MPC1L, MPC2, MPDU1, MPDZ, MPG, MPHOSPH10, MPHOSPH6, MPHOSPH8, MPHOSPH9, MPI, MPL, MPLKIP, MPND, MPP2, MPP3, MPP7, MPPE1, MPPED2, MPRIP,
MPST, MPV17, MPV17L2, MPZ, MPZL1, MPZL3, MR1, MRAP2, MRAS, MRC1, MRC2, MRE11, MREG, MRFAP1, MRFAP1L1, MRGBP, MRM1, MRM2, MRM3, MRNIP, MRO, MROH1, MROH2A, MROH5, MROH6,
MROH7, MROH8, MRPL1, MRPL10, MRPL11, MRPL12, MRPL13, MRPL14, MRPL15, MRPL16, MRPL17, MRPL18, MRPL19, MRPL2, MRPL20, MRPL21, MRPL22, MRPL24, MRPL27, MRPL28, MRPL3, MRPL30, MRPL32, MRPL33, MRPL34,
MRPL35, MRPL36, MRPL38, MRPL39, MRPL4, MRPL40, MRPL41, MRPL42, MRPL43, MRPL44, MRPL46, MRPL47, MRPL48, MRPL49, MRPL50, MRPL51, MRPL52, MRPL53, MRPL54, MRPL55, MRPL57, MRPL58, MRPL9, MRPS10, MRPS11,
MRPS12, MRPS14, MRPS15, MRPS16, MRPS17, MRPS18A, MRPS18B, MRPS18C, MRPS2, MRPS21, MRPS22, MRPS23, MRPS24, MRPS25, MRPS26, MRPS27, MRPS28, MRPS30, MRPS31, MRPS33, MRPS34, MRPS35, MRPS5, MRPS6, MRPS7

Transcription factor: CHD8 (chromodomain helicase DNA binding protein 8)
